Organism: Mus musculus
Source: CellMarker 2.0
Tissue: Peripheral blood
Condition: Glioblastoma

Marker genes (1):
- Ptprc (protein tyrosine phosphatase receptor type C): reported as Cd45; experiment (PMID 30764877)

Cell type: Monocyte, Peripheral blood, Glioblastoma
Cell Ontology: CL:0000576
Papers: Comprehensive gene expression meta-analysis identifies signature genes that distinguish microglia from peripheral monocytes/macrophages in health and glioma. Acta neuropathologica communications 2019 (PMID 30764877)
